Organism: Saccharomyces cerevisiae
Source: TFLink, small-scale evidence

Targets (14):
- ERV29 (protein ERV29): tag visualisation by fluorescence [Yeastract]; PMID 24170807, 24722431
- PGM2 (phosphoglucomutase PGM2): array technology/partial DNA sequence identification by hybridization,northern blot [Yeastract]; PMID 2138705, 20385592, 24170807
- PUT2 (1-pyrroline-5-carboxylate dehydrogenase): tag visualisation by enzyme assay [Yeastract]; PMID 10850990, 24170807
- GAL3 (transcriptional regulator GAL3): chromatin immunoprecipitation array,reverse transcription pcr [Yeastract]; PMID 12399584, 15343339, 16709784, 20979343, 24170807, 8227030
- GAL80 (transcription regulator GAL80): array technology/partial DNA sequence identification by hybridization,chromatin immunoprecipitation array,reverse transcription pcr [Yeastract]; PMID 12399584, 3908221, 15343339, 20385592, 16709784, 20979343 and 3 more
- GAL2 (galactose permease GAL2): chromatin immunoprecipitation array,reverse transcription pcr [Yeastract]; PMID 20702421, 12399584, 15343339, 16709784, 24170807, 8227030
- ORM2 (sphingolipid homeostasis protein ORM2): tag visualisation by fluorescence [Yeastract]; PMID 24170807, 24722431
- GAL10 (bifunctional UDP-glucose 4-epimerase/aldose 1-epimerase): chromatin immunoprecipitation array,chromatin immunoprecipitation assay,reverse transcription pcr,tag visualisation by enzyme assay,tag visualisation by fluorescence [Yeastract]; PMID 20702421, 12399584, 6392852, 15343339, 6350827, 16709784 and 6 more
- GCY1 (glycerol 2-dehydrogenase (NADP(+)) GCY1): chromatin immunoprecipitation array,northern blot [Yeastract]; PMID 15343339, 2199324, 12536147, 24170807, 8227030
- MAL12 (alpha-glucosidase MAL12): array technology/partial DNA sequence identification by hybridization,reverse transcription pcr [Yeastract]; PMID 16269670, 20979343, 24170807
- ACC1 (acetyl-CoA carboxylase ACC1): northern blot [Yeastract]; PMID 11259595, 24170807
- GAL1 (galactokinase): chromatin immunoprecipitation array,chromatin immunoprecipitation assay,electrophoretic mobility shift assay,reverse transcription pcr,tag visualisation by enzyme assay,tag visualisation by fluorescence [Yeastract]; PMID 22210830, 22224423, 6350827, 27611834, 22308403, 21149579 and 18 more
- HXT1 (hexose transporter HXT1): tag visualisation by enzyme assay [Yeastract]; PMID 24170807, 19249212
- REE1 (Ree1p): northern blot [Yeastract]; PMID 24170807, 18851946

Transcription factor: GAL4 (galactose-responsive transcription factor GAL4)
